Gene set: absent tympanic ring
Species: Mus musculus (genes given as human orthologs)
Database: Harmonizome dataset MPO Gene-Phenotype Associations
Description: missing the bony ring at the ear canal to which the tympanic membrane is attached (Mammalian Phenotype Ontology, MP_0003138)
Link: http://www.informatics.jax.org/searches/Phat.cgi?id=MP:0003138
Set type: phenotype
Association: gene-phenotype associations from phenotyping studies of knockout mice
Measurement: association by various assays depending on phenotype

Genes (8):
ECE1, EDNRA, FGFR1, FOXI3, GLI2, GSC, PRRX1, TFAP2A
